Organism: Homo sapiens
Source: Enrichr library Rummagene signatures
Set type: gene sets mined from supplementary tables of open-access papers
Resource: https://rummagene.com/

Labelled down (89):
ABCD2, ACCS, ACOT7, ADHFE1, AFG3L2, BCL2L11, BDH1, CHCHD6, CISD1, CKMT1A, CKMT1B, CLYBL, CMPK2, COQ3, COQ4, COQ6, COX10, COX18, CROT, DDX28, DLD, DMGDH, DNM1L, FABP1, FASTKD3,
FOXRED1, GHITM, GLS, GLS2, GSTZ1, HPDL, HSD17B8, IDH2, IDH3G, IMMP1L, LETMD1, MDH2, ME3, MECR, METTL15, METTL15P1, MRPL15, MRPS25, MTCH2, MTFMT, MTHFD1L, MTX2, NDUFA5, NIF3L1, NIPSNAP1,
NIT2, NOA1, NT5DC3, OAT, OCIAD1, OGDHL, OPA1, OXCT1, PCCB, PDK1, PDP1, PEX11B, PREPL, PRSS35, PTCD3, RFK, RTN4IP1, SARS2, SERAC1, SLC25A12, SLC25A14, SLC25A22, SLC25A27, SLC25A31, SLC25A32,
SPG7, SPHKAP, STAR, SUCLA2, TDRKH, THNSL1, TIMM13, TMEM177, TRAP1, TSTD1, UQCRC1, VDAC1, VDAC3, XPNPEP3

Gene set: PMC10334674-12967 2023 4254 MOESM4 ESM.xlsx-down-mitoDEGs In GSE122063-The Details Of Downregulated mitoDEGs In GSE122063
Study: PMC10334674, GSE122063
